nuclear heterochromatin
Homo sapiens, Harmonizome dataset GO Cellular Component Annotations 2015

A condensed form of chromatin, occurring in the nucleus during interphase, that stains strongly with basophilic dyes. The DNA of heterochromatin is typically replicated at a later stage in the cell-division cycle than euchromatin. (Gene Ontology, GO_0005720)

Link: http://amigo.geneontology.org/amigo/term/GO:0005720
Set type: cellular component

Genes (32):
- ATRX (ATRX chromatin remodeler)
- CBX1 (chromobox 1)
- CBX3 (chromobox 3)
- CBX5 (chromobox 5)
- CNOT12 (CCR4-NOT transcription complex subunit 12)
- DNMT3A (DNA methyltransferase 3 alpha)
- DNMT3B (DNA methyltransferase 3 beta)
- EED (embryonic ectoderm development)
- EME1 (essential meiotic structure-specific endonuclease 1)
- ESCO2 (establishment of sister chromatid cohesion N-acetyltransferase 2)
- FOXC1 (forkhead box C1)
- H1-4 (H1.4 linker histone, cluster member)
- H1-5 (H1.5 linker histone, cluster member)
- H2AZ1 (H2A.Z variant histone 1)
- KMT5C (lysine methyltransferase 5C)
- MACROH2A1 (macroH2A.1 histone)
- MPHOSPH8 (M-phase phosphoprotein 8)
- NCAPD3 (non-SMC condensin II complex subunit D3)
- PCGF2 (polycomb group ring finger 2)
- PHC1 (polyhomeotic homolog 1)
- RING1 (ring finger protein 1)
- RNF2 (ring finger protein 2)
- SATB1 (SATB homeobox 1)
- SIRT1 (sirtuin 1)
- SIRT2 (sirtuin 2)
- SIRT6 (sirtuin 6)
- SUV39H2 (SUV39H2 histone lysine methyltransferase)
- SUZ12 (SUZ12 polycomb repressive complex 2 subunit)
- TCP1 (t-complex 1)
- TRIM28 (tripartite motif containing 28)
- UHRF2 (ubiquitin like with PHD and ring finger domains 2)
- ZFP57 (ZFP57 zinc finger protein)
